Organism: Homo sapiens
Source: Harmonizome
Gene-phenotype associations sourced from curated repositories, GWAS catalogues, animal models and the scientific literature

RORA, SNX8, ZSCAN20 (Neuropathic Pain)
CCN4 (Airway Remodeling)
KISS1R, TAC3 (Male Puberty)
SCN9A (Neuropathy; A nervous system disease that is located in the nervous system. (Experimental Factor Ontology, EFO_0004149))
LDLR, LPL (Retrosternal Pain)
MBTPS2, MECP2 (Thin Fingernail)
ATP1A3 (Neurological Decompensation)
FKRP (Muscular Dystrophy; A myopathy is characterized by progressive skeletal muscle weakness degeneration. (Human Disease Ontology, DOID_9884))
CDAN1 (Residual Pain)
FGFR3, NPR2 (Trident Hand; A hand in which the fingers are of nearly equal length and deflected at the first interphalangeal joint, so as to give a forklike shape consisting of separation of the first and second as well as the third and fourth digits. (Human Phenotype Ontology, HP_0004060))
GIGYF2, LRP2, MCF2L, PINK1 (Parkinson Disease)
CFAP251 (Asthenozoospermia Finding)
L1CAM, MSL3, SOD1, TTC19 (Gait, Festinating)
GJA1 (Vertebral Hyperostosis; Excessive growth of the bones of the vertebral bodies. (Human Phenotype Ontology, HP_0008442))
DHODH (Midgut Malrotation)
PHGDH (Generalized Ichthyosis)
ABCG5, ABCG8, APOB, LDLR, LDLRAP1, PCSK9 (Myocardial Steatosis)
EED, EZH2, HRAS, NSD1, SUZ12 (Deep-Set Nails; Deeply placed nails. (Human Phenotype Ontology, HP_0001814))
KNG1, SERPING1 (Acute Edema)
IGF1R (Decreased Attention)
ATRX, JTB, NR1I2, SNAI1 (Overjet, Dental)
CNR1, IL6, TPM2 (Shoulder Stiff)
CCND1, FBXW7, SIRT1, SPRTN, SULT1A1 (Genomic Instability)
ANKRD17, CNTN4, MMP2, SAMD4A, SNTB1 (Oral Lesion)
CDH5, CTNNB1, JUP (Slow-Flow Phenomenon)
NDE1 (Thalamic Edema)
NECTIN1 (Progressive Hypotrichosis; Progressively reduced or lacking hair growth. (Human Phenotype Ontology, HP_0002296))
NT5E (Ear Symptom)
KLK3, PBOV1, PIK3CA (Cancer, Benign)
KLK3 (Penile Swelling)

Collection: DisGeNET Gene-Phenotype Associations
